Set: WWTR1-AS1
Species: Homo sapiens
Database: Enrichr library lncHUB lncRNA Co-Expression
Set type: genes whose expression correlates most with the named gene across public RNA-seq samples
Resource: https://amp.pharm.mssm.edu/lnchub/

Genes (100):
ACTG2 ACTN1 AHNAK2 ANKRD11 ATP2B4 BARX1 BCL9L BICRA BRD4 CALD1 CASTOR2 CDC42BPB CHRM2 CIC CPED1 CREBBP CRTC3 DAG1 EML1 F8A2 FBXL18 FERMT2 FILIP1 FLNA FLNC
FOXF1 FOXF2 FOXP2 FYCO1 GNG12 GNL3L GREM1 HCFC1 HSPB6 HSPG2 IRAG1 IRF2BPL KCNMA1 KIRREL1 LAMA4 LAMC1 LATS2 LPP MAP3K20 MEF2A METTL24 MIDEAS MLNR MNT MRGPRF
MYH11 NCK2 NCOR2 NDE1 NEXN NFIC PALLD PARVA PDLIM3 PDLIM7 PIP5K1C PLEC POPDC1 POTEE PPFIBP1 PRICKLE2 PTPN14 RBPMS2 RNF150 ROR1 SACK1D SKI SLMAP SMTN SNTB2
SORBS1 SP2 SRF SSH1 STON1 STON1-GTF2A1L SVIL SYNM SYNPO2 TACR2 TEAD1 TGFB1I1 TLN1 TMED7-TICAM2 TMEM185B TNS1 TSC22D2 VCL WIZ WWTR1 ZBTB7A ZC3HAV1L ZFHX3 ZFP91-CNTF ZYX
